pre-autophagosomal structure (GO:0000407)
Caenorhabditis elegans, WormEnrichr library GO Cellular Component 2018

Set type: genes annotated to a Gene Ontology cellular component

Genes (13):
atg-2, epg-3, ZK632.12, trpp-8, bec-1, atg-9, Y105C5A.24, atg-7, unc-51, epg-9, C36E6.2, vps-34, atg-13
